Gene list: centrosome (GO:0005813)
Species: Drosophila melanogaster
Database: FlyEnrichr library GO Cellular Component 2018
Set type: genes annotated to a Gene Ontology cellular component

Genes (107):
RanBP3 BBS1 CycB3 ssp2 fzr Tbcb aurB Patronin Cdc14 DCTN2-p50 BBS4 p120ctn Nup358 chb DCTN1-p150 Oseg5 ncd Sas-6 Fign vih Klp61F CG10874 nuf Pp4-19C Grip84
IFT54 Hsp83 CG45105 IFT20 CG17493 Cep135 ALiX Grip163 Nup50 Lk6 cnn CG16896 Sgt1 Klp59D asl IFT57 sgg IFT46 spas Rab11 CG31802 t-Grip91 CG7886 fzy Grip128
aurA gammaTub23C CG9286 Map60 nudE spd-2 niki alphaTub84B sstn mud Zmynd10 Nin Grip75 wake hook Nek2 14-3-3epsilon Chro poe Sas-4 Bub1 Girdin t-Grip84 Klp10A Grip91
mats polo Mps1 pav gammaTub37C asp Lis-1 del Cp190 CycB Cep97 CycE Cen toc dila Cam mira Cluap1 Kat60 Dlic msps sced Klp59C Brca2 jub
Cnb Rcd6 Neurl4 CG42390 tacc corto ana2
